histone deacetylase binding
Gallus gallus, Gene Ontology annotations

Binding to histone deacetylase.

Identifier: GO:0042826
Parent terms: is a enzyme binding
Aspect: molecular function
Evidence codes: IBA biological aspect of ancestor; IEA electronic annotation

Genes annotated directly: enables, IBA (8):
- MTA1 (metastasis associated 1)
- MTA3 (metastasis associated 1 family member 3)
- MIER3 (MIER family member 3)
- BRMS1L (breast cancer metastasis-suppressor 1-like)
- MEF2C (myocyte enhancer factor 2C)
- LOC426615 (mesoderm induction early response protein 3-like)
- MTA2 (metastasis associated 1 family member 2)
- SMYD4 (SET and MYND domain containing 4)

Genes annotated directly: enables, IBA; IEA (8):
KCTD21 MEF2B MEF2D MIER1 MIER2 PHF6 SUDS3 UHRF1BP1

Genes annotated directly: enables, IEA (57):
CHD4, NUDT21, GCM1, SMG5, KAT2B, HDAC2, PKN3, A0A8V0YA64, YWHAB, BCOR, AKAP8, WDTC1, SIRT2, CBX5, AKAP8L, KPNA2, RFXANK, LCOR, CHD5, TRAF6, DDX20, ZBTB7B, RBBP4, MEF2A, HDAC1,
HOXA10, CEBPB, DHX36, BHLHE41, YWHAE, SFPQ, TWIST1, NKX3-1, NCOR2, HIF1A, A0A8V0YYW8, THAP8, SIK1, ANKRD1, HDAC9, GMNN, GLI3, NRIP1, DACT1, HES1, TFAP4, CIR1, IKZF3, HSP90AB1, PARK2,
HDAC10, HIC1, TBX2, HDAC3, NCOR1, KAT2A, SIX3
